microRNA set: Zfp408
Species: Mus musculus
Database: miEAA, miRTarBase mature

microRNAs (6):
- mmu-miR-466i-3p
- mmu-miR-329-3p
- mmu-miR-141-3p
- mmu-miR-200a-3p
- mmu-miR-362-3p
- mmu-miR-3105-3p
